Organism: Mus musculus
Source: miEAA, GO Annotations indirect mature

microRNAs (24):
- mmu-miR-665-3p
- mmu-miR-10b-5p
- mmu-miR-297a-5p
- mmu-miR-136-5p
- mmu-miR-30e-5p
- mmu-miR-3089-5p
- mmu-miR-344-3p
- mmu-miR-10a-5p
- mmu-miR-26a-5p
- mmu-miR-1843a-3p
- mmu-miR-694
- mmu-miR-1195
- mmu-miR-377-3p
- mmu-miR-344c-3p
- mmu-miR-339-5p
- mmu-miR-759
- mmu-miR-15a-5p
- mmu-miR-669e-5p
- mmu-miR-3082-5p
- mmu-miR-19b-3p
- mmu-miR-431-5p
- mmu-miR-706
- mmu-miR-17-5p
- mmu-miR-804

microRNA set: L-proline transmembrane transporter activity (GO:0015193)
